Organism: Mus musculus
Source: miEAA, GO Annotations indirect mature

microRNAs (1):
- mmu-miR-202-3p

microRNA set: positive regulation of humoral immune response (GO:0002922)
